Organism: Homo sapiens
Source: Probes & Drugs

Targets (18):
- ALDH1A1 (aldehyde dehydrogenase 1 family member A1): biochemical pActivity 4.4
- ALOX12 (arachidonate 12-lipoxygenase, 12S type): biochemical pActivity 4.5
- ALOX15 (arachidonate 15-lipoxygenase): biochemical pActivity 5.0
- CYP3A4 (cytochrome P450 family 3 subfamily A member 4): biochemical pActivity 4.5
- FTL (ferritin light chain): biochemical pActivity 4.5
- HPGD (15-hydroxyprostaglandin dehydrogenase): biochemical pActivity 4.55
- HSD17B10 (hydroxysteroid 17-beta dehydrogenase 10): biochemical pActivity 5.1
- KDM4E (lysine demethylase 4E): biochemical pActivity 4.9
- KMT2A (lysine methyltransferase 2A): biochemical pActivity 5.2
- LEF: biochemical pActivity 5.0
- MAPK1 (mitogen-activated protein kinase 1): biochemical pActivity 4.5
- MAPT (microtubule associated protein tau): biochemical pActivity 4.55
- MEN1 (menin 1): biochemical pActivity 5.2
- RARA (retinoic acid receptor alpha): biochemical pActivity 5.19
- RARB (retinoic acid receptor beta): biochemical pActivity 5.61; cellular pActivity 6.65
- RARG (retinoic acid receptor gamma): agonist; biochemical pActivity 7.11; cellular pActivity 7.3
- RORC (RAR related orphan receptor C): biochemical pActivity 4.93
- TP53 (tumor protein p53): biochemical pActivity 4.65

Compound: AHPN
